atrial conduction disease
Homo sapiens, GenCC gene-disease validity submissions

Identifier: MONDO:0014500

Genes (1):
- TNNI3K (TNNI3 interacting kinase): moderate (autosomal dominant, Ambry Genetics); strong (autosomal dominant, Genomics England PanelApp); strong (autosomal dominant, Labcorp Genetics (formerly Invitae)) PMID:24925317 PMID:25791106; supportive (autosomal dominant, Orphanet) PMID:24925317
